ICD10:Q874
Homo sapiens, DISEASES (Jensen lab), knowledge channel; confidence from 1 to 5

Genes annotated directly (1):
- FBN1 (fibrillin 1): confidence 5, MedlinePlus
